# Diffuse Scleroderma

Organism: Homo sapiens
Source: Harmonizome dataset DisGeNET Gene-Disease Associations
Set type: disease
Association: gene-disease associations curated from genetic association studies
Measurement: genetic association by data aggregation from genome-wide association and other genetic association studies

Genes (55):
IL1A, FN1, BTG3, TGFB1, PGF, IRF5, HLA-DQB1, EIF2S2, CXCL10, CAV1, HLA-DQA1, POMC, PTEN, VAC14, PECAM1, COL22A1, CRLF2, PRTN3, CD180, EIF2B2, IL6, CCR6, HEXA, CYCS, MPO,
COL1A1, BANK1, WDHD1, CD163, RARRES2, TOP1, GYPA, IL10, EGFR, CCN2, TSLP, CCL4, EIF2B1, EIF2B4, IL1B, IFNG, STAT4, FBN1, CAT, CCR7, CTLA4, CRP, HLA-DMA, MIF, RBM45,
ICOS, IL13, HLA-DRB1, SS18L1, IFI16

Link: https://www.disgenet.org/browser/0/1/0/C1258104
